Disease: Neisseriaceae Infections
Species: Rattus norvegicus
Database: Rat Genome Database disease ontology annotations
Description: Infections with bacteria of the family NEISSERIACEAE.
Identifier: DOID:9008538
Synonyms: Neisseriaceae Infection
Parent terms: is a Gram-Negative Bacterial Infections
Child terms with annotated genes: Meningococcal Infections (19)
Evidence codes: ISO sequence orthology

Genes annotated directly (4):
- C8a (complement C8 alpha chain): ISO from CTD PMID:9759902
- C8b (complement C8 beta chain): ISO from CTD PMID:8098723
- Cd40 (CD40 molecule): ISO PMID:19202131
- Cfd (complement factor D): ISO from CTD PMID:11457876

Further genes annotated to more specific terms (18):
- Ace (angiotensin I converting enzyme)
- Add1 (adducin 1)
- C3 (complement C3)
- C9 (complement C9)
- Cd46 (CD46 molecule)
- Cfb (complement factor B)
- Cfh (complement factor H)
- Cfp (complement factor properdin)
- Cpb2 (carboxypeptidase B2)
- Fcgr2a (Fc gamma receptor 2A)
- Il4 (interleukin 4)
- Marco (macrophage receptor with collagenous structure)
- Mmp13 (matrix metallopeptidase 13)
- Mmp9 (matrix metallopeptidase 9)
- Nod2 (nucleotide-binding oligomerization domain containing 2)
- Slc11a1 (solute carrier family 11 member 1)
- Tlr2 (toll-like receptor 2)
- Tlr4 (toll-like receptor 4)
